Organism: Homo sapiens
Source: DISEASES (Jensen lab), knowledge channel; confidence from 1 to 5

Genes annotated directly (2):
- CDH1 (cadherin 1): confidence 5, MedlinePlus
- CTNND1 (catenin delta 1): confidence 5, MedlinePlus

Term: blepharocheilodontic syndrome
A syndrome that is characterized by lower eyelid ectropion, upper eyelid distichiasis, euryblepharon, bilateral cleft lip and palate, and conical teeth.
Identifier: DOID:0080344
Synonyms: Blepharo-Cheilo-Dontic Syndrome; blepharo-cheilo-odontic syndrome; Clefting, ectropion, and conical teeth; ECTROPION INFERIOR CLEFT LIP AND OR PALATE; Elschnig syndrome; lagophthalmia with bilateral cleft lip and palate
Parent terms: is a autosomal dominant disease; is a ectropion; is a syndrome; is a cleft palate; is a BILATERAL CLEFT LIP; is a Tooth Abnormalities
